Relations of Homo sapiens TP63 in curated interaction databases, through Pathway Commons

TP63 interacts with A2M (IntAct/BioGRID) [PMID 20085233]; ADH5 (BioGRID) [PMID 20308539]; AFG1L (BIND) [PMID 15856012]; AGBL2 (BioGRID) [PMID 20308539]; AGO1 (BioGRID) [PMID 20308539]; AGO2 (BioGRID) [PMID 20308539]; AKAP12 (BIND) [PMID 15856012]; ALDH8A1 (BIND) [PMID 15856012]; ANAPC2 (BioGRID) [PMID 29735662]; APBB1 (IntAct) [PMID 24284412]; ASPM (BioGRID) [PMID 20308539]; ATF1 (BioGRID) [PMID 20085233]; ATF3 (BioGRID) [PMID 24554706]; ATG14 (DIP) [PMID 19050071]; ATP5F1A (IntAct/BioGRID) [PMID 20085233]; B2M (IntAct) [PMID 12692135]; BAG6 (IntAct/BioGRID) [PMID 21988832]; BCCIP (BIND) [PMID 15944736]; BECN1 (IntAct/DIP) [PMID 19050071]; BRCA1 (BioGRID) [PMID 21363924, 24556685]; BRD2 (BIND) [PMID 15856012]; BRD8 (BioGRID) [PMID 20308539]; BTRC (BIND/BioGRID) [PMID 15944736, 17965458]; CABLES1 (IntAct) [PMID 20559324]; CAD (IntAct/BioGRID) [PMID 20085233].
TP63 interacts with CAGE1 (BIND) [PMID 15856012]; CARM1 (IntAct/BioGRID) [PMID 20085233]; CCN2 (BIND) [PMID 15856012]; CCNC (BioGRID) [PMID 21988832]; CCT8 (IntAct/BioGRID) [PMID 20085233]; CDC16 (BioGRID) [PMID 29735662]; CDC20 (BioGRID) [PMID 29735662]; CDK1 (BIND) [PMID 15944736]; CDKN1A (BIND) [PMID 15856012]; CDKN2A (BioGRID) [PMID 15367673]; CDT1 (BioGRID) [PMID 20308539]; CEBPB (BioGRID) [PMID 21150337]; CENPE (IntAct/BioGRID) [PMID 20085233]; CEP83 (IntAct/BioGRID) [PMID 26638075]; CES2 (BIND) [PMID 15856012]; CGAS (BIND) [PMID 15856012]; CHEK2 (IntAct/BioGRID) [PMID 28514442, 33961781]; CHUK (BioGRID) [PMID 20145131]; CITED2 (BIND) [PMID 15856012]; CNR1 (BIND) [PMID 15856012]; COPS6 (BioGRID) [PMID 21988832]; CPSF6 (IntAct/BioGRID) [PMID 20085233]; CRBN (BioGRID) [PMID 31591562]; CSNK2A1 (BioGRID) [PMID 12393879]; CSNK2A2 (BioGRID) [PMID 12393879].
TP63 interacts with CSNK2B (BioGRID) [PMID 12393879]; CTNNB1 (IntAct) [PMID 12692135]; DAB2IP (BioGRID) [PMID 20308539]; DAXX (BioGRID/HPRD) [PMID 12954772, 15339933]; DDX23 (BioGRID) [PMID 20308539]; DHX9 (IntAct/BioGRID) [PMID 20085233]; DNAJB6 (BioGRID) [PMID 20308539]; DPH1 (BioGRID) [PMID 20308539]; EEF1A1 (BIND/IntAct/BioGRID) [PMID 15856012, 20085233]; EGR2 (BIND) [PMID 15944736]; EMX1 (IntAct/BioGRID) [PMID 20211142]; EP300 (BioGRID/HPRD) [PMID 15965232, 23589370, 25911675, 30986748]; ERAL1 (IntAct) [PMID 12692135]; ETV4 (BioGRID) [PMID 21150337]; EZR (BIND) [PMID 15856012]; FAS (BIND/BioGRID) [PMID 15944736, 20085233]; FASN (IntAct) [PMID 20085233]; FBXW7 (BioGRID) [PMID 20571051]; FLNC (IntAct/BioGRID) [PMID 20085233]; FOXK1 (IntAct/BioGRID) [PMID 28514442, 33961781]; FOXK2 (IntAct/BioGRID) [PMID 28514442, 33961781]; FOXO3 (BIND) [PMID 15856012]; FOXP4 (BIND) [PMID 15856012]; FUS (IntAct/BioGRID) [PMID 20085233]; FZD8 (BIND) [PMID 15944736].
TP63 interacts with GAS8 (BioGRID) [PMID 20308539]; GCGR (BioGRID) [PMID 21988832]; GJA1 (BIND) [PMID 15856012]; GLB1 (BioGRID) [PMID 33961781]; GOLGA4 (IntAct/BioGRID) [PMID 20085233]; GRB2 (HPRD) [PMID 8695800]; GRID1 (BIND) [PMID 15944736]; H1-3 (IntAct/BioGRID) [PMID 20085233]; H2AC6 (BIND) [PMID 15856012]; H2BC11 (BIND) [PMID 15856012]; H2BC13 (BIND) [PMID 15856012]; HDAC2 (BioGRID) [PMID 31591562]; HIF1A (BioGRID) [PMID 11971180]; HIPK2 (IntAct/BioGRID/HPRD) [PMID 11925430, 21602882]; HLA-A (BIND) [PMID 15856012]; HNRNPA3 (IntAct/BioGRID) [PMID 20085233]; HNRNPAB (IntAct/BioGRID/HPRD) [PMID 12692135, 20085233]; HNRNPCL1 (IntAct/BioGRID) [PMID 20085233]; HNRNPD (BioGRID) [PMID 26318153]; HNRNPK (IntAct/BioGRID) [PMID 20085233]; HNRNPL (IntAct/BioGRID) [PMID 20085233]; HNRNPR (IntAct/BioGRID) [PMID 20085233]; HP (BioGRID) [PMID 21988832]; HPSE2 (BIND) [PMID 15944736]; HPX (BioGRID) [PMID 21988832].
TP63 interacts with HSP90AB1 (IntAct/BioGRID) [PMID 20085233]; HSPA4 (BioGRID) [PMID 33619536]; HSPA5 (IntAct/BioGRID) [PMID 20085233]; IGF2BP1 (BioGRID) [PMID 20308539]; IKBKB (BioGRID) [PMID 20145131]; ISG15 (BioGRID) [PMID 33024031]; ITCH (IntAct/DIP/BioGRID) [PMID 16908849, 20855944, 22935697, 23370280, 25485500, 33619536]; ITIH4 (BioGRID) [PMID 21988832]; ITPR3 (BIND) [PMID 15856012]; JMJD1C (BIND) [PMID 15944736]; JPH1 (BioGRID) [PMID 20308539]; KAT2B (BioGRID) [PMID 15965232, 22575646]; KCTD5 (BioGRID) [PMID 29782646]; KRT5 (IntAct/BioGRID) [PMID 20085233]; KRT6C (IntAct/BioGRID) [PMID 20085233]; LAMA4 (BIND) [PMID 15856012]; LOXL2 (BioGRID) [PMID 31409639]; MAGI1 (IntAct) [PMID 28514442]; MAP1A (IntAct/BioGRID) [PMID 20085233]; MAP3K7 (BIND) [PMID 15856012]; MCRS1 (IntAct/BioGRID) [PMID 32296183]; MDFI (BIND) [PMID 15856012]; MDM2 (BioGRID) [PMID 11714701, 20571051, 21088494, 25417702]; MDM4 (BioGRID) [PMID 21088494]; ME1 (BIND) [PMID 15856012].
TP63 interacts with MINDY3 (BIND) [PMID 15944736]; MKI67 (BIND) [PMID 15944736]; MTHFSD (BioGRID) [PMID 20308539]; MTO1 (BIND) [PMID 15856012]; MXI1 (BIND) [PMID 15944736]; MYL11 (BioGRID) [PMID 20085233]; MYL12A (IntAct) [PMID 20085233]; MYL9 (BioGRID) [PMID 20308539]; N4BP2 (BioGRID) [PMID 20308539]; NCOA4 (BIND) [PMID 15944736]; NEDD4 (IntAct/BioGRID) [PMID 35044719]; NFKB1 (BioGRID) [PMID 21150337]; NFKB2 (BIND) [PMID 15944736]; NFYA (BioGRID) [PMID 21150337]; NIPSNAP3A (IntAct/BioGRID) [PMID 21988832]; NOC3L (BIND) [PMID 15944736]; NONO (IntAct/BioGRID) [PMID 20085233]; NPIPB13 (BioGRID) [PMID 20308539]; NPRL3 (BioGRID) [PMID 20308539]; ORM1 (BioGRID) [PMID 21988832]; OSTM1 (BIND) [PMID 15856012]; PDE10A (BIND) [PMID 15856012]; PELI1 (IntAct/BioGRID) [PMID 32296183]; PELI2 (IntAct/BioGRID) [PMID 32296183]; PEX14 (IntAct/BioGRID) [PMID 28514442, 33961781].
TP63 interacts with PFKP (BIND) [PMID 15944736]; PIK3AP1 (BIND) [PMID 15944736]; PIK3C3 (DIP) [PMID 19050071]; PIK3CG (DIP) [PMID 19050071]; PIK3R4 (DIP) [PMID 19050071]; PIN1 (IntAct/BioGRID) [PMID 21741598, 32296183]; PINX1 (IntAct/BioGRID) [PMID 21988832]; PITX1 (BioGRID) [PMID 30713093]; PIWIL1 (BioGRID) [PMID 20308539]; PLS3 (IntAct/BioGRID) [PMID 20085233]; PML (BioGRID) [PMID 16007146]; PPP1R13B (IntAct/HPRD) [PMID 14729977]; PPP1R13L (IntAct/DIP) [PMID 18275817]; PPP2R5A (HPRD) [PMID 12086851]; PRICKLE4 (BIND) [PMID 15856012]; PRKCD (IntAct) [PMID 26112605]; PSMD14 (BioGRID) [PMID 30745168]; PSMD2 (IntAct/BioGRID) [PMID 20085233]; RACK1 (IntAct/BioGRID) [PMID 12692135, 15467455]; RALGDS (IntAct) [PMID 12692135]; RCHY1 (BioGRID) [PMID 23235527]; RELA (BioGRID) [PMID 22020940]; RET (BIND) [PMID 15944736]; RIOK1 (BIND) [PMID 15856012]; RNF144B (BioGRID) [PMID 23128396].
TP63 interacts with RNF38 (BioGRID) [PMID 20308539]; RNGTT (BIND) [PMID 15856012]; RPH3A (IntAct/BioGRID) [PMID 28514442, 33961781]; RPL12 (IntAct/BioGRID) [PMID 20085233]; RPL13A (IntAct/BioGRID) [PMID 20085233]; RPL24 (IntAct/BioGRID) [PMID 20085233]; RPL3 (IntAct/BioGRID) [PMID 20085233]; RPL39 (BIND) [PMID 15856012]; RPLP0 (IntAct/BioGRID) [PMID 20085233]; RPS27A (DIP) [PMID 16908849, 17592138]; RPSA (IntAct/BioGRID) [PMID 20085233]; S1PR5 (IntAct/BioGRID) [PMID 20085233]; SACS (IntAct/BioGRID) [PMID 20085233]; SAFB (IntAct/BioGRID) [PMID 20085233]; SATB2 (IntAct) [PMID 20829881]; SCAF4 (IntAct/BioGRID) [PMID 12692135]; SEC24C (IntAct/BioGRID) [PMID 20085233]; SEC63 (BIND) [PMID 15856012]; SERPINF1 (BIND) [PMID 15856012]; SFN (BioGRID) [PMID 15467455]; SGK1 (BIND) [PMID 15856012]; SH3KBP1 (IntAct/BioGRID) [PMID 28514442, 33961781]; SLC35A3 (BioGRID) [PMID 21988832]; SMAD2 (IntAct) [PMID 19345189, 21741598]; SMARCD2 (BioGRID) [PMID 20308539].
TP63 interacts with SNRPA (IntAct/BioGRID) [PMID 20085233]; SNX3 (BIND) [PMID 15856012]; SOX2 (BioGRID) [PMID 28794006]; STK11 (BioGRID) [PMID 21150337]; STUB1 (BioGRID) [PMID 33619536]; STXBP4 (BioGRID) [PMID 29735662]; SUMO1 (BioGRID) [PMID 15539951]; SYNCRIP (IntAct/BioGRID) [PMID 20085233]; TASOR2 (BIND) [PMID 15944736]; TCF4 (BioGRID) [PMID 30986748]; TCF7L2 (BIND) [PMID 15944736]; TDG (BioGRID) [PMID 18951877]; TFEB (BIND) [PMID 15856012]; TM9SF3 (BIND) [PMID 15944736]; TNF (BIND) [PMID 15856012]; TNFAIP3 (BIND) [PMID 15856012]; TOPBP1 (BioGRID) [PMID 21930790]; TP53 (IntAct/DIP/BioGRID/HPRD) [PMID 11238924, 16908849, 19345189, 21741598, 21930790, 22575646 and 2 more]; TP53BP2 (IntAct/DIP) [PMID 18275817]; TP73 (IntAct/DIP/BioGRID/HPRD) [PMID 11238924, 17446929, 19815500, 22252508, 28514442, 33961781 and 1 more]; TRAPPC11 (BioGRID) [PMID 20308539]; TRERF1 (BIND) [PMID 15856012]; TRMT11 (BioGRID) [PMID 20308539]; TUBA1C (IntAct/BioGRID) [PMID 20085233]; UACA (IntAct/BioGRID) [PMID 20085233].
TP63 interacts with UBA52 (DIP) [PMID 16908849, 17592138]; UBASH3A (IntAct/BioGRID) [PMID 32296183]; UBB (DIP) [PMID 16908849, 17592138]; UBC (IntAct/DIP) [PMID 16908849, 17592138]; UBE2I (BioGRID) [PMID 15539951, 15611636]; UBE4B (BioGRID) [PMID 18418053]; ULBP3 (BIND) [PMID 15856012]; UPF2 (IntAct/BioGRID) [PMID 20085233]; USP28 (BioGRID) [PMID 32128997]; USP8 (BioGRID) [PMID 31511647]; UVRAG (DIP) [PMID 19050071]; VCP (IntAct/BioGRID) [PMID 20085233]; VIM (BIND) [PMID 15944736]; WRNIP1 (BIND) [PMID 15856012]; WT1 (HPRD) [PMID 10744705]; WWOX (BioGRID) [PMID 23370280]; WWP1 (BioGRID) [PMID 18806757, 20951678]; YAP1 (IntAct/BioGRID) [PMID 11278685, 27780825, 35044719]; ZBTB4 (IntAct/BioGRID) [PMID 20085233]; ZNF676 (IntAct/BioGRID) [PMID 20085233].